Relations of Homo sapiens IZUMO1R in curated interaction databases, through Pathway Commons

IZUMO1R interacts with IZUMO1 (IntAct/DIP) [PMID 27309808, 27309818].